PFOCR Pathways 2023
Organism: Homo sapiens
Source: Enrichr
Each entry lists genes read from a pathway figure of a published paper.

## PMC4213475 F2
Genes: SOCS4, CISH, MYC, CBLC, STATH

## PMC3983080 F1
Genes: ZAP70, LCK, CD4, PLCG1, GRB2, ITK, LAT

## PMC4214092 F1
Genes: PDP2, CDK6, CDK4, CDK2, ATM, PDK1, ATR

## PMC6054220 F2
Genes: RHEB, MLST8, TSC2, DEPTOR, MTOR

## PMC4214761 F5
Genes: CD74, TFRC, CTSK, GFPT2, ERAP2, MIF, PI3

## PMC4215617 F3
Genes: TLR2, MYD88, TF, NRIP3, TRF, TLR4

## PMC4216607 F1
Genes: MAX, SHH, APC, SMO, CDK4, MYC, GLI2

## PMC8005514 F4
Genes: SSB, SRC, GSK3B, CDK6, KEAP1, CDK4, PTEN, MTOR

## PMC4733614 F3
Genes: BCR, FH, STAT3, GC, POLI, CD34, FLNB

## PMC4221543 F1
Genes: SRC, PI3, BRAF, ARAF, MTOR, EGFR

## PMC4222351 F4
Genes: RELA, PAK1, RAC1, TLR4, RELB, CDC42

## PMC4222698 F2
Genes: SOCS3, MAVS, STAT1, STAT2, TYK2

## PMC4223001 F1
Genes: SRC, NF2, LPA, AMOT, LAT

## PMC4223653 F3
Genes: NF1, PTEN, ULK2, TSC2, ULK1, TSC1, MTOR

## PMC4226441 F2
Genes: SRC, TGFA, GRB2, HBEGF, EGFR

## PMC4227170 F2
Genes: MMP2, TNF, GC, MMP9, EGFR, ABCG2, CD44

## PMC5831137 F1
Genes: GSK3B, APC, LRP6, LRP5, DKK1

## PMC4227274 F9
Genes: IRF1, STAT1, BAD, IRF3, TLR3

## PMC4227521 F1
Genes: EPO, STAT1, BTG1, STAT3, GRB2, EPOR, SHE

## PMC2820477 F1
Genes: CDH5, ABCB1, PC, ABCB1A, PCX, ESAM, TSPAN12

## PMC4230721 F3
Genes: TGFB1, HGF, SMAD7, CCN2, MTOR

## PMC4231374 F1
Genes: GSK3B, PTEN, TSC2, TSC1, HIF1A, MTOR

## PMC4231685 F9
Genes: IDH1, MDH2, IDH2, ACO2, MDH1, ACO1

## PMC4232466 F2
Genes: TLR2, TLR1, MYD88, C5, MAL, SMURF1, TCN1

## PMC4232733 F1
Genes: PTEN, IGF1, IGF2, MTOR, IGF1R

## PMC3198893 F4
Genes: PLSCR1, MARCKS, ABCC3, KLF6, PTPN12, ETS2

## PMC4234693 F3
Genes: GSK3B, APC, WNT3A, LRP6, SOX9, CDC42

## PMC4235722 F2
Genes: SOCS3, STAT1, STAT3, IL6R, IFNAR1, PIAS3, IFNAR2

## PMC4237178 F4
Genes: WNT3A, DVL1, LRP4, MUSK, WNT3

## PMC4237243 F4
Genes: RAD51, BAX, CDK1, BRCA1, BRCA2

## PMC4237243 F5
Genes: RAD51, BAX, CDK1, BRCA1, BRCA2, MTOR

## PMC4239504 F2
Genes: SMAD3, SMAD2, SMAD5, SMAD4, SMAD1, MTOR

## PMC4240281 F4
Genes: GSK3B, SMO, STAT3, ILK, TRAF6, PTCH1, GRB2

## PMC3432651 F2
Genes: RHEB, VHL, NF2, NF1, PTEN, HIF1A

## PMC6007949 F6
Genes: CD300A, BAX, PECAM1, MTOR, ADCY7

## PMC4243082 F1
Genes: RB1, CHEK1, CHEK2, ATM, CDC25A, ATR, MDM2

## PMC4243516 F1
Genes: MAG, ADAM17, MOG, TRAF6, NGF, LINGO1

## PMC3133210 F3
Genes: LTA, OGT, MMUT, ERH, UNG, PTS

## PMC4245458 F2
Genes: MTA1, MTA2, CDH1, GRB2, MTA3

## PMC4246027 F1
Genes: TRAF4, BDNF, TRAF6, GAB1, GRB2, PDK1, NGF

